Disease: ankyrin-B-related cardiac arrhythmia
Species: Xenopus laevis
Database: Alliance of Genome Resources disease annotations
Description: A heart disease characterized by a broad spectrum of cardiac arrhythmias including; bradycardia, sinus arrhythmia, delayed conduction/conduction block, idiopathic ventricular fibrillation, and catecholaminergic polymorphic ventricular tachycardia that has material basis in heterozygous mutation in the ANK2 gene on chromosome 4q25-q26.
Identifier: DOID:0111700
Synonyms: ANK2-RELATED DISORDER; ankyrin-B syndrome
Parent terms: is a autosomal dominant disease; is a Cardiac Arrhythmias
Evidence codes: IEA electronic annotation

Associated genes (2):
- ank2.S (ankyrin 2, neuronal S homeolog): implicated via orthology, IEA based on ANK2 (Hsa)
- ank2.L (ankyrin 2, neuronal L homeolog): implicated via orthology, IEA based on ANK2 (Hsa)
